Organism: Homo sapiens
Source: Enrichr library BioPlex 2017
Set type: proteins that physically interact with the named protein or belong to its complex
Resource: http://bioplex.hms.harvard.edu/

Genes (63):
- NEK7 (NIMA related kinase 7)
- ACOT9 (acyl-CoA thioesterase 9)
- TUBB2A (tubulin beta 2A class IIa)
- MAP2K7 (mitogen-activated protein kinase kinase 7)
- METTL15 (methyltransferase 15, mitochondrial 12S rRNA N4-cytidine)
- JAK1 (Janus kinase 1)
- COMMD3 (COMM domain containing 3)
- ARFGEF1 (ARF guanine nucleotide exchange factor 1)
- RNF213 (ring finger protein 213)
- HBS1L (HBS1 like translational GTPase)
- FASTKD3 (FASTK mitochondrial RNA regulator 3)
- PCCA (propionyl-CoA carboxylase subunit alpha)
- GALNT12 (polypeptide N-acetylgalactosaminyltransferase 12)
- GALNT4 (polypeptide N-acetylgalactosaminyltransferase 4)
- SEC14L1 (SEC14 like lipid binding 1)
- ARL10 (ARF like GTPase 10)
- HUS1 (HUS1 checkpoint clamp component)
- UGDH (UDP-glucose 6-dehydrogenase)
- HARS2 (histidyl-tRNA synthetase 2, mitochondrial)
- FASTKD1 (FASTK mitochondrial RNA regulator 1)
- CDC6 (cell division cycle 6)
- NARS2 (asparaginyl-tRNA synthetase 2, mitochondrial)
- DOP1B (DOP1 leucine zipper like protein B)
- SLC67A1 (solute carrier family 67 member 1)
- TUBB2B (tubulin beta 2B class IIb)
- COMMD2 (COMM domain containing 2)
- KNTC1 (kinetochore associated 1)
- NEK6 (NIMA related kinase 6)
- DARS2 (aspartyl-tRNA synthetase 2, mitochondrial)
- INTS5 (integrator complex subunit 5)
- HEATR1 (HEAT repeat containing 1)
- ARFGEF2 (ARF guanine nucleotide exchange factor 2)
- HSPA12A (heat shock protein family A (Hsp70) member 12A)
- UTP15 (UTP15 small subunit processome component)
- ATP7A (ATPase copper transporting alpha)
- ARL8A (ARF like GTPase 8A)
- ATL3 (atlastin GTPase 3)
- SGPP1 (sphingosine-1-phosphate phosphatase 1)
- XRCC3 (X-ray repair cross complementing 3)
- TAMM41 (TAM41 mitochondrial translocator assembly and maintenance homolog)
- MYADM (myeloid associated differentiation marker)
- RAB39B (RAB39B, member RAS oncogene family)
- SLC25A14 (solute carrier family 25 member 14)
- INTS8 (integrator complex subunit 8)
- GLS (glutaminase)
- MAD2L2 (mitotic arrest deficient 2 like 2)
- DSTYK (dual serine/threonine and tyrosine protein kinase)
- SEL1L3 (SEL1L family member 3)
- RAB3B (RAB3B, member RAS oncogene family)
- UCKL1 (uridine-cytidine kinase 1 like 1)
- LTN1 (listerin E3 ubiquitin protein ligase 1)
- FASTKD4 (FASTK mitochondrial RNA regulator 4)
- ZRANB3 (zinc finger RANBP2-type containing 3)
- ARL8B (ARF like GTPase 8B)
- RABGGTA (Rab geranylgeranyltransferase subunit alpha)
- NEK4 (NIMA related kinase 4)
- RIF1 (replication timing regulatory factor 1)
- PDS5A (PDS5 cohesin associated factor A)
- CAMK1D (calcium/calmodulin dependent protein kinase ID)
- MAPK8 (mitogen-activated protein kinase 8)
- TUBB3 (tubulin beta 3 class III)
- PDK1 (pyruvate dehydrogenase kinase 1)
- MARCHF5 (membrane associated ring-CH-type finger 5)

Gene list: LAMP3
